Compounds and their targets, Probes & Drugs
Organism: Homo sapiens

RABUSERTIB: FECH (biochemical pActivity 5.42); KCNH2 (cellular pActivity 4.55); CHEK1 (inhibitor, modulator; biochemical pActivity 8.15; cellular pActivity 7.98; drug target)
N-Methylmesoporphyrin: FECH (inhibitor)
N-Methylmesoporphyrin containing copper: FECH (inhibitor)
GW734508X: FECH (inhibitor; biochemical pActivity 5.82); VDAC3 (inhibitor; biochemical pActivity 5.7)
EN106: FEM1B (biochemical pActivity 5.66; cellular pActivity 5.66); FNIP1 (biochemical pActivity 5.66; cellular pActivity 5.66)
PD173468: FEM1B (biochemical pActivity 5.82); BRD4 (cellular pActivity 6.55)
PD218744: FEN1 (biochemical pActivity 10.37); ERCC5 (biochemical pActivity 10.21)
PD128388: FEN1 (biochemical pActivity 10.55); ERCC5 (biochemical pActivity 8.4)
FEN1-IN-7: FEN1 (biochemical pActivity 10.74); ERCC5 (biochemical pActivity 8.52)
FEN1-IN-4: FEN1 (biochemical pActivity 7.52)
PD128429: FEN1 (biochemical pActivity 7.98); ALOX5AP (biochemical pActivity 7.58)
MU147: FEN1 (cellular pActivity 4.08); MRE11 (cellular pActivity 4.66)
MSC778: FEN1 (inhibitor; biochemical pActivity 8.53; cellular pActivity 7.1)
SIAIS352008: FER (cellular pActivity 9.32)
SIAIS262039: FER (cellular pActivity 9.38)
DS21360717: FER (inhibitor; biochemical pActivity 9.31; cellular pActivity 8.72)
Antimalarial agent 39: FERMT2 (biochemical pActivity 4.12)
Spire2-FMN2 PPI-IN-1 (dihydrochloride): FERMT2 (biochemical pActivity 4.14)
LY-2881835: FFAR1 (agonist, modulator; biochemical pActivity 8.19; cellular pActivity 8.05; drug target)
AMG-837: FFAR1 (agonist, partial agonist; biochemical pActivity 8.5; cellular pActivity 7.38)
PMID18477808CB: FFAR1 (agonist; biochemical pActivity 6.1; cellular pActivity 7.11)
BI-2081: FFAR1 (agonist; biochemical pActivity 7.64; cellular pActivity 8.46)
ZYDG2: FFAR1 (agonist; biochemical pActivity 7.69)
HWL-088: FFAR1 (agonist; biochemical pActivity 7.72; cellular pActivity 7.57)
compound 4 [PMID: 27074625]: FFAR1 (agonist; biochemical pActivity 8.26)
DS-1558: FFAR1 (agonist; biochemical pActivity 8.43; cellular pActivity 8.43)
AM-5262: FFAR1 (agonist; biochemical pActivity 8.89; cellular pActivity 7.09)
GW1100: FFAR1 (antagonist; biochemical pActivity 6.0; cellular pActivity 6.0)
GPR40/FFAR1 modulator 1: FFAR1 (biochemical pActivity 5.19)
PD242789: FFAR1 (biochemical pActivity 5.95); FFAR4 (cellular pActivity 6.92)
(R)-TAK-875: FFAR1 (biochemical pActivity 6.43)
CPL207280: FFAR1 (biochemical pActivity 7.1)
ZLY032: FFAR1 (biochemical pActivity 7.17; cellular pActivity 7.17); PPARG (cellular pActivity 6.33); PPARD (cellular pActivity 6.99)
FASIGLIFAM: FFAR1 (biochemical pActivity 7.43; cellular pActivity 7.59)
SCO-267: FFAR1 (biochemical pActivity 7.92; cellular pActivity 7.92)
PD201601: FFAR1 (biochemical pActivity 8.28; cellular pActivity 8.16)
GPR40 Activator 1: FFAR1 (biochemical pActivity 8.51; cellular pActivity 8.28)
PD242352: FFAR1 (cellular pActivity 4.73)
PD218624: FFAR1 (cellular pActivity 4.82)
PD242751: FFAR1 (cellular pActivity 4.88)
